Organism: Homo sapiens
Source: Harmonizome dataset GO Biological Process Annotations 2015
Set type: biological process

Genes (7):
WNT9A, WNT2, WNT2B, PITX2, HIPK1, HIPK2, PAX6

Gene set: iris morphogenesis
The process in which the iris is generated and organized. The iris is an anatomical structure in the eye whose opening forms the pupil. The iris is responsible for controlling the diameter and size of the pupil and the amount of light reaching the retina. (Gene Ontology, GO_0061072)
Link: http://amigo.geneontology.org/amigo/term/GO:0061072
